Organism: Homo sapiens
Source: miEAA, NPInter mature

microRNAs (12):
hsa-miR-25-3p, hsa-miR-335-3p, hsa-miR-92b-3p, hsa-miR-367-3p, hsa-miR-1197, hsa-miR-186-3p, hsa-miR-140-3p, hsa-miR-92a-1-5p, hsa-miR-363-5p, hsa-miR-495-3p, hsa-miR-5688, hsa-miR-4644

microRNA set: EMBP1
